Organism: Homo sapiens
Source: miEAA, miRWalk GO mature

microRNAs (16):
- hsa-miR-338-3p
- hsa-miR-26b-5p
- hsa-miR-193b-3p
- hsa-miR-10a-5p
- hsa-miR-149-5p
- hsa-miR-155-5p
- hsa-miR-196a-5p
- hsa-let-7b-5p
- hsa-miR-615-3p
- hsa-miR-24-3p
- hsa-miR-326
- hsa-miR-324-5p
- hsa-miR-125b-5p
- hsa-miR-124-3p
- hsa-miR-335-5p
- hsa-miR-331-3p

microRNA set: GO0031076 embryonic camera type eye development
